GeneRIF Biological Term Annotations
Organism: Homo sapiens
Source: Harmonizome
Statements describing functions of genes distilled from biomedical publications

agesrage: AGER, GJA1
affecteds: BBS2, MKKS
factorinterleukin6: ATF1, CEBPB, KNG1, NFKB1
csml0: HSPA4, HSPBP1, PGLYRP1
substratebound: ETFA, FGF2, HMOX1, PIN1
doi: HTR2A, HTR2C
epitheliumlike: NOS2, NOS3
handinhand: IL18, IL18BP
rad18dependent: DCLRE1A, RAD18, WRN
cirrhosisthe: INS, LEP
zonelike: AICDA, CD27
cd11chladr: CD80, CD83, CD86, HLA-DRB1, ITGAX
egfrmekdependent: DLC1, SERPINE1
cellscancer: CD24, CD44, CDKN2A, MDM2, TP53
moderateaffinity: SLC22A1, SLC22A2
apoptosisautophagy: BCL2, NAF1
fatinduced: GHRL, PPY, PYY
cakcdk7: CCNH, CDK7, PRKCI
site2: ATF6, FURIN, GH1, GH2, GHR, HBB
phosphorylationdegradation: CTNNB1, NRG1
disordersinduced: ERCC1, MCM5
cdcrel1mediated: HSF1, SEPTIN5
fatherinfant: OXT, PRL
hipk2dependent: LEF1, TCF7L2
saltbridge: SLC2A1, TPMT
mir124a3: MIR124-1, MIR124-2, MIR124-3
synapseassociated: APP, DLG3, KCNA5
catch: GHRL, GP1BA, NEWENTRY, SELE
transcriptomes: GATA2, GP6, IFNB1, PRKACA
ribosomeassociated: CXCL8, DES, DNAJC2, ENO1, PRKCB
